# APPL2

Organism: Homo sapiens
Source: Harmonizome dataset Pathway Commons Protein-Protein Interactions
Set type: interacting protein
Association: protein-protein associations from low-throughput or high-throughput protein-protein interaction data
Measurement: association by data aggregation

adaptor protein, phosphotyrosine interaction, PH domain and leucine zipper containing 2. The protein encoded by this gene is one of two effectors of the small GTPase RAB5A/Rab5, which are involved in a signal transduction pathway. Both effectors contain an N-terminal Bin/Amphiphysin/Rvs (BAR) domain, a central pleckstrin homology (PH) domain, and a C-terminal phosphotyrosine binding (PTB) domain, and they bind the Rab5 through the BAR domain. They are associated with endosomal membranes and can be translocated to the nucleus in response to the EGF stimulus. They interact with the NuRD/MeCP1 complex (nucleosome remodeling and deacetylase /methyl-CpG-binding protein 1 complex) and are required for efficient cell proliferation. A chromosomal aberration t(12;22)(q24.1;q13.3) involving this gene and the PSAP2 gene results in 22q13.3 deletion syndrome, also known as Phelan-McDermid syndrome. [provided by RefSeq, Oct 2011] (NCBI Entrez Gene Database, 55198)

Genes (480):
EHD4, SNX8, UNC93B1, ATP6V1H, TAGLN2, ARHGEF10L, RAP1A, MAP2K2, LIN7C, CDC23, ITPK1, BCAP31, ECSIT, SMAD2, ABI2, ARFGEF1, LAMP2, AGK, RRAS, NAGLU, USE1, AP2B1, GADD45GIP1, ELMO3, EXPH5,
USO1, RMND1, MOB1B, PCYOX1, CHP1, ERBIN, VPS11, ERBB3, WLS, SEPTIN2, URGCP, VPS16, SNAP23, RUVBL2, PPT1, REPS1, RANGAP1, DIAPH1, PTK2, JAK1, RRAS2, YKT6, HAUS3, AP3S1, RAB22A,
RUFY1, SEL1L, STOML2, RANBP1, MVB12A, LEMD3, RALA, ABR, SCAMP1, TELO2, DNM1L, TBC1D10B, SNX1, WASHC5, PTP4A1, GOSR1, PRKDC, RAC1, PDZD8, TLN1, TAP1, RHOF, TSC1, DOCK1, STAT3,
NAPA, DYNLL1, RIC8A, EXOC3, OXSR1, RAB1B, MTOR, ARF6, RAB1A, LRBA, RAP1GDS1, DTNBP1, NRAS, RAB25, NUDC, TRAPPC4, NEU1, CALM1, ADRM1, DUSP3, RAB35, EXOC1, OSBP, ZW10, BIN1,
NF2, GTPBP1, RAB8A, PRKAA1, CDC42BPG, ARHGEF26, TRIM28, STARD7, COPB2, GBA1, RAB5A, SEC61B, CPLX1, STXBP2, PITPNA, WDFY3, VPS51, XPOT, VPS33B, MAP1S, STAT5A, STX12, ACAP2, RAB43, MAPK8,
PTK2B, VPS36, SCFD2, VPS45, STX3, KIF5B, ATR, DOCK5, ERGIC2, TAOK1, SEC31A, MAP2K4, FGD3, AP3B1, RHOA, RAB9A, VPS52, RAB7A, ZFPL1, STX5, NEK6, EXOC7, KNTC1, RAB5B, OSBPL11,
CHEK1, SCYL1, COPE, PGAM5, SEC61G, SH3BP1, PDS5A, STK38, ATP6V1E1, SEPTIN11, MYO6, NEK9, STAT1, ANAPC7, SMC4, ARAF, PTPN9, VAMP3, SMC1A, CDC42BPB, CDK1, HGS, ANKFY1, SPC25, STAT5B,
RAB21, MAPKAPK2, SH3GLB2, MAPK13, PLEK2, ZWILCH, TBC1D15, SCAMP3, CDK11A, MAD2L1, CLASP2, VAPB, RSU1, RPS6KA4, KIF11, ERGIC1, CSNK1D, ARL5A, DYNLRB1, PLIN3, PSAP, KHDRBS1, SMC3, GOLIM4, SEPTIN10,
RHOT1, EPB41L2, KLC1, ARFRP1, MAP2K3, SYNJ2BP, LYN, STK39, SCARB2, NAPG, ATP6V1A, GDI2, VPS18, ILK, SACM1L, COG4, SEPTIN7, GRTP1, PIK3R1, CSNK2A2, NCAPG, BLOC1S4, TBC1D1, CDC42SE2, FIG4,
TINF2, TJP2, LSG1, PTPN1, MOSPD2, SH3GL2, PRKAR2A, SNX14, AP3M1, MAPK1, GOLT1B, AP3D1, TAOK3, SH2D3A, XPO7, MVP, COPB1, AP1S1, MTA2, GOLPH3L, ARAP3, RPS6KA3, DGKQ, ARHGAP17, SLC30A9,
ARL8B, STX17, RB1, NEDD1, TGFBRAP1, RAB20, COG5, SMAD4, ARHGEF1, MAPK14, SNTB2, NKIRAS2, SNX12, DOP1B, VTA1, STAM, SGK3, NSF, SEC61A1, BNIP1, HOOK2, SUV39H2, SCAMP4, FGD4, ANXA9,
PRKAB1, ARHGEF2, DCTN2, SNAP29, ARHGAP18, EHD1, LAMP1, KLC2, ARL6IP1, EXOC6, VPS37B, NAAA, SELENBP1, ATP6V1C2, PTPN6, RAP2B, STX18, NIBAN2, VRK1, RPS6KA5, GNA11, PACSIN2, RBBP7, DYNC1I2, PHLDA3,
GOLPH3, TMED1, EPB41L5, TNFAIP8, BLOC1S2, KLC4, CDIPT, TNK1, YIF1A, ARL15, HAUS1, DYNC1LI2, ARHGAP8, CKAP5, RIN1, VASP, RAB13, HLA-B, GNAQ, COPZ1, CLCN7, PPM1B, SNX13, TRAPPC3, NCSTN,
HIP1R, CIB1, BLOC1S1, CHMP6, RHOG, ROCK1, ATP6V0C, USP9X, EPHB2, VPS29, MAPK3, VAC14, EGFR, ERLIN2, POT1, ABI1, TSG101, GBF1, ATG3, CLN5, TBC1D4, VPS25, SNX27, VPS35, RAB2A,
GSK3B, WASHC4, EXOC5, TAP2, COG3, TTI1, CLTA, SNF8, WASH2P, TXLNA, PSEN1, SNX7, CDK5, RIPOR1, ACSF2, MCM2, APPL1, FERMT1, CASK, EXOC4, EXOC2, PHLDA2, SEPTIN8, SNX17, SEC22B,
FLII, SEPTIN9, EEA1, SNX2, LAMTOR3, TRAPPC5, IRF9, SNX5, SCAMP2, SHD, TBC1D9B, RPS6KA1, RABEP1, TUBGCP2, PLEKHF2, SNAPIN, ATP6V1D, RBSN, ARFGEF2, ARCN1, PMF1, HOOK1, TM9SF1, ANXA6, SIGMAR1,
BAIAP2, SNX3, GOPC, STXBP3, GM2A, GOSR2, RAB3GAP2, SNX15, RHOT2, LANCL1, PDS5B, PRKAG1, VPS28, SYK, MYOF, RBX1, SNX9, STX7, OSBPL3, PLA2G4A, MON2, TPM1, SNX6, VPS26A, SDF4,
ARL2, GOLGA7, CISD2, PCTP, PDCD4, PIK3R4, OSBPL8, STEAP3, PPP1CA, VAPA, CUX1, SFT2D2, VPS33A, HIP1, PPP2R2A, RINT1, SH3GLB1, NF1, HTT, ATP6V1B2, CALR, CTSA, RAB18, SKP1, AP2A1,
AP2A2, CLPB, WDFY1, HAX1, PLEKHA1, CAB39, DYNC1LI1, RABL2A, TBC1D17, IST1, PPP2R1B, PICK1, GAPVD1, RHEB, RALB, GALC, STX4, TTC19, PITPNM1, GPRC5A, ARHGAP1, FSHR, FNBP1L, CDC42, EXOC8,
SNX4, STAT6, VPS39, AP2M1, XPO4

Link: http://www.ncbi.nlm.nih.gov/gene/55198
